Autosomal recessive inheritance (part 2 of 9)
Homo sapiens, Human Phenotype Ontology gene annotations

A mode of inheritance that is observed for traits related to a gene encoded on one of the autosomes (i.e., the human chromosomes 1-22) in which a trait manifests in individuals with two pathogenic alleles, either homozygotes (two copies of the same mutant allele) or compound heterozygotes (whereby each copy of a gene has a distinct mutant allele).

Identifier: HP:0000007
Synonyms: Autosomal recessive; biallelic_autosomal
Parent terms: is a Mendelian inheritance

Genes with this phenotype in their diseases, continued:
- UFM1 (ubiquitin fold modifier 1): leukodystrophy, hypomyelinating, 14 (OMIM:617899)
- CEP19: obesity due to CEP19 deficiency (OMIM:615703)
- SDHA: mitochondrial complex II deficiency, nuclear type 1 (OMIM:252011); dilated cardiomyopathy 1GG (OMIM:613642)
- ADAMTS2: Ehlers-Danlos syndrome, dermatosparaxis type (OMIM:225410)
- C2: complement component 2 deficiency (OMIM:217000)
- HIKESHI: leukodystrophy, hypomyelinating, 13 (OMIM:616881)
- SLC18A3: congenital myasthenic syndrome 21 (OMIM:617239)
- LOXL3: myopia 28, autosomal recessive (OMIM:619781)
- MALT1 (MALT1 paracaspase): combined immunodeficiency due to MALT1 deficiency (OMIM:615468)
- NR1H4: cholestasis, progressive familial intrahepatic, 5 (OMIM:617049)
- CDC45: Meier-Gorlin syndrome 7 (OMIM:617063)
- KRT83: erythrokeratodermia variabilis et progressiva 5 (OMIM:617756)
- TECTA: autosomal recessive nonsyndromic hearing loss 21 (OMIM:603629)
- TRMT1: intellectual developmental disorder, autosomal recessive 68 (OMIM:618302)
- NSUN6: intellectual developmental disorder, autosomal recessive 82 (OMIM:620779)
- NPR2: acromesomelic dysplasia 1, Maroteaux type (OMIM:602875)
- KRT1 (keratin 1): epidermolytic ichthyosis (OMIM:113800)
- PDZD7 (PDZ domain containing 7): Usher syndrome type 2A (OMIM:276901); hearing loss, autosomal recessive 57 (OMIM:618003, 20/20); Usher syndrome type 2C (OMIM:605472)
- HR: atrichia with papular lesions (OMIM:209500); alopecia universalis congenita (OMIM:203655)
- SPG21: mast syndrome (OMIM:248900)
- TECRL: catecholaminergic polymorphic ventricular tachycardia 3 (OMIM:614021)
- TSPEAR: ectodermal dysplasia 14, hair/tooth type with or without hypohidrosis (OMIM:618180); tooth agenesis, selective, 10 (OMIM:620173); autosomal recessive nonsyndromic hearing loss 98 (OMIM:614861)
- IDH3A: retinitis pigmentosa 90 (OMIM:619007)
- MS4A1: immunodeficiency, common variable, 5 (OMIM:613495)
- STK4: combined immunodeficiency due to STK4 deficiency (OMIM:614868)
- EN1 (engrailed homeobox 1): ENDOVE SYNDROME, LIMB-BRAIN TYPE (OMIM:619218)
- BTD: biotinidase deficiency (OMIM:253260)
- MCM9: 46,XX ovarian dysgenesis-short stature syndrome (OMIM:616185)
- COPZ1: severe congenital neutropenia 12 (OMIM:621439)
- BLOC1S5: Hermansky-Pudlak syndrome 11 (OMIM:619172)
- MMP13: metaphyseal chondrodysplasia, Spahr type (OMIM:250400)
- WDPCP: Bardet-Biedl syndrome 15 (OMIM:615992); heart defect - tongue hamartoma - polysyndactyly syndrome (OMIM:217085)
- KIZ: retinitis pigmentosa 69 (OMIM:615780)
- SCO1 (synthesis of cytochrome C oxidase 1): mitochondrial complex IV deficiency, nuclear type 4 (OMIM:619048); mitochondrial complex IV deficiency, nuclear type 1 (OMIM:220110)
- TRAPPC6B: neurodevelopmental disorder with microcephaly, epilepsy, and brain atrophy (OMIM:617862)
- NPPA: atrial standstill 2 (OMIM:615745)
- RARS2: pontocerebellar hypoplasia type 6 (OMIM:611523)
- TKFC: triokinase and FMN cyclase deficiency syndrome (OMIM:618805)
- CCDC34: spermatogenic failure 76 (OMIM:620084)
- POLR3K: leukodystrophy, hypomyelinating, 21 (OMIM:619310)
- GALC: Krabbe disease (OMIM:245200)
- SYCE1: premature ovarian failure 12 (OMIM:616947); spermatogenic failure 15 (OMIM:616950)
- SPINT2: congenital secretory sodium diarrhea 3 (OMIM:270420)
- GIPC3: autosomal recessive nonsyndromic hearing loss 15 (OMIM:601869)
- GPC6: autosomal recessive omodysplasia (OMIM:258315)
- FGG: congenital afibrinogenemia (OMIM:202400)
- DRG1: Tan-Almurshedi syndrome (OMIM:620641)
- NECTIN4: ectodermal dysplasia-syndactyly syndrome 1 (OMIM:613573)
- TWNK: mitochondrial DNA depletion syndrome 7 (hepatocerebral type) (OMIM:271245); sensory ataxic neuropathy, dysarthria, and ophthalmoparesis (OMIM:607459); Perrault syndrome 5 (OMIM:616138)
- ADD3: cerebral palsy, spastic quadriplegic, 3 (OMIM:617008)
- PIGN: multiple congenital anomalies-hypotonia-seizures syndrome 1 (OMIM:614080)
- SLC52A3 (solute carrier family 52 member 3): Brown-Vialetto-van Laere syndrome 1 (OMIM:211530); progressive bulbar palsy (OMIM:211500)
- SDHB (succinate dehydrogenase complex iron sulfur subunit B): mitochondrial complex 2 deficiency, nuclear type 4 (OMIM:619224)
- NUAK2: anencephaly 2 (OMIM:619452)
- DNAAF5: primary ciliary dyskinesia 18 (OMIM:614874)
- NT5E: hereditary arterial and articular multiple calcification syndrome (OMIM:211800)
- DNM1L: encephalopathy, lethal, due to defective mitochondrial peroxisomal fission 1 (OMIM:614388)
- DPP9 (dipeptidyl peptidase 9): hatipoglu immunodeficiency syndrome (OMIM:620331)
- DPM1: congenital disorder of glycosylation type 1E (OMIM:608799)
- KHDC3L: hydatidiform mole, recurrent, 2 (OMIM:614293)
- NUP210L: spermatogenic failure 97 (OMIM:621057)
- ARL3: Joubert syndrome 35 (OMIM:618161)
- LONP1: CODAS syndrome (OMIM:600373)
- SLC7A7: lysinuric protein intolerance (OMIM:222700)
- IQSEC1: intellectual developmental disorder with short stature and behavioral abnormalities (OMIM:618687)
- NUP160: nephrotic syndrome, type 19 (OMIM:618178)
- MRPS16: combined oxidative phosphorylation defect type 2 (OMIM:610498)
- GRK1: Oguchi disease-2 (OMIM:613411)
- ACSL5: diarrhea 13 (OMIM:620357)
- KLHDC8B: classic Hodgkin lymphoma (OMIM:236000)
- PIK3R1: agammaglobulinemia 7, autosomal recessive (OMIM:615214)
- FGF23: tumoral calcinosis, hyperphosphatemic, familial, 2 (OMIM:617993)
- SMOC1: microphthalmia with limb anomalies (OMIM:206920)
- CSF1R: brain abnormalities, neurodegeneration, and dysosteosclerosis (OMIM:618476)
- GUCY1A1 (guanylate cyclase 1 soluble subunit alpha 1): Moyamoya disease with early-onset achalasia (OMIM:615750)
- MMP2: multicentric osteolysis, nodulosis, and arthropathy (OMIM:259600)
- OBSCN: rhabdomyolysis, susceptibility to, 1 (OMIM:620235)
- DCHS1: van Maldergem syndrome 1 (OMIM:601390)
- GLDN: lethal congenital contracture syndrome 11 (OMIM:617194)
- ZBTB42: lethal congenital contracture syndrome 6 (OMIM:616248)
- CFAP54: primary ciliary dyskinesia 54 (OMIM:621125); spermatogenic failure 98 (OMIM:621124)
- NDUFB9: mitochondrial complex I deficiency, nuclear type 24 (OMIM:618245)
- CEP152: Seckel syndrome 5 (OMIM:613823); microcephaly 9, primary, autosomal recessive (OMIM:614852)
- DHH (desert hedgehog signaling molecule): 46,XY gonadal dysgenesis-motor and sensory neuropathy syndrome (OMIM:607080); 46,XY sex reversal 7 (OMIM:233420)
- PGM1: PGM1-congenital disorder of glycosylation (OMIM:614921)
- TICAM1: encephalopathy, acute, infection-induced (herpes-specific), susceptibility to, 6 (OMIM:614850)
- NDUFB3: mitochondrial complex I deficiency, nuclear type 25 (OMIM:618246)
- TNXB: Ehlers-Danlos syndrome due to tenascin-X deficiency (OMIM:606408)
- LAMA1: ataxia - intellectual disability - oculomotor apraxia - cerebellar cysts syndrome (OMIM:615960)
- SEC23A: craniolenticulosutural dysplasia (OMIM:607812)
- QARS1: diffuse cerebral and cerebellar atrophy - intractable seizures - progressive microcephaly syndrome (OMIM:615760)
- PRKACG: platelet-type bleeding disorder 19 (OMIM:616176)
- ABCD4 (ATP binding cassette subfamily D member 4): methylmalonic acidemia with homocystinuria, type cblJ (OMIM:614857)
- HGF: autosomal recessive nonsyndromic hearing loss 39 (OMIM:608265)
- UQCRC2: mitochondrial complex III deficiency nuclear type 5 (OMIM:615160)
- DNAH8: spermatogenic failure 46 (OMIM:619095)
- ADAMTS19: cardiac valvular dysplasia 2 (OMIM:620067)
- SLC6A17: intellectual developmental disorder, autosomal recessive 48 (OMIM:616269)
- UROS: congenital erythropoietic porphyria (OMIM:263700)
- PEX11B: peroxisome biogenesis disorder 14B (OMIM:614920)
- NGF: hereditary sensory and autonomic neuropathy type 5 (OMIM:608654)
- PEX12 (peroxisomal biogenesis factor 12): peroxisome biogenesis disorder type 3B (OMIM:266510); peroxisome biogenesis disorder 3A (Zellweger) (OMIM:614859)
- MEOX1: Klippel-Feil syndrome 2, autosomal recessive (OMIM:214300)
- PLD4: Systemic Lupus Erythematosus 18 (OMIM:621369)
- GFER (growth factor, augmenter of liver regeneration): congenital cataract-progressive muscular hypotonia-hearing loss-developmental delay syndrome (OMIM:613076)
- CST6: ectodermal dysplasia 15, hypohidrotic/hair type (OMIM:618535)
- ERCC4: Fanconi anemia complementation group Q (OMIM:615272); XFE progeroid syndrome (OMIM:610965); xeroderma pigmentosum group F (OMIM:278760)
- POMGNT1: muscular dystrophy-dystroglycanopathy (congenital with brain and eye anomalies), type A3 (OMIM:253280); muscular dystrophy-dystroglycanopathy (congenital with impaired intellectual development), type B, 3 (OMIM:613151); autosomal recessive limb-girdle muscular dystrophy type 2O (OMIM:613157); 1 more
- IL17RA: immunodeficiency 51 (OMIM:613953)
- ABCC8: hyperinsulinemic hypoglycemia, familial, 1 (OMIM:256450); diabetes mellitus, permanent neonatal 3 (OMIM:618857)
- TNFRSF4: combined immunodeficiency due to OX40 deficiency (OMIM:615593)
- VPS33A: mucopolysaccharidosis-plus syndrome (OMIM:617303)
- ASPA (aspartoacylase): Canavan disease (OMIM:271900)
- EXOSC2: retinitis pigmentosa-hearing loss-premature aging-short stature-facial dysmorphism syndrome (OMIM:617763)
- ATP6V0A1: neurodevelopmental disorder with epilepsy and brain atrophy (OMIM:619971)
- HPDL: neurodevelopmental disorder with progressive spasticity and brain white matter abnormalities (OMIM:619026); spastic paraplegia 83, autosomal recessive (OMIM:619027)
- ITPR2: isolated anhidrosis with normal sweat glands (OMIM:106190)
- HFM1 (helicase for meiosis 1): premature ovarian failure 9 (OMIM:615724)
- PGAP1: intellectual disability, autosomal recessive 42 (OMIM:615802)
- CFHR3: hemolytic uremic syndrome, atypical, susceptibility to, 1 (OMIM:235400)
- AKR1C4: 46,XY disorder of sex development due to testicular 17,20-desmolase deficiency (OMIM:614279)
- CTNS: juvenile nephropathic cystinosis (OMIM:219900); nephropathic cystinosis (OMIM:219800); ocular cystinosis (OMIM:219750)
- CC2D1A: intellectual developmental disorder, autosomal recessive 3 (OMIM:608443)
- TLE6 (TLE family member 6, subcortical maternal complex member): preimplantation embryonic lethality 1 (OMIM:616814)
- SLC10A7: short stature, amelogenesis imperfecta, and skeletal dysplasia with scoliosis (OMIM:618363)
- NGLY1: congenital disorder of deglycosylation 1 (OMIM:615273)
- COL6A1: Bethlem myopathy 1A (OMIM:158810); Ullrich congenital muscular dystrophy 1A (OMIM:254090)
- FGA: congenital afibrinogenemia (OMIM:202400)
- ATPAF2: mitochondrial complex V (ATP synthase) deficiency, nuclear type 1 (OMIM:604273)
- PCNA: ataxia-telangiectasia-like disorder 2 (OMIM:615919)
- CARMIL2: severe combined immunodeficiency due to CARMIL2 deficiency (OMIM:618131)
- PDE6G: retinitis pigmentosa (OMIM:268000); retinitis pigmentosa 57 (OMIM:613582)
- RASGRP1: immunodeficiency 64 (OMIM:618534)
- VPS41: spinocerebellar ataxia, autosomal recessive 29 (OMIM:619389)
- PPIL1: pontocerebellar hypoplasia, type 14 (OMIM:619301)
- SMC5: Atelis syndrome 2 (OMIM:620185)
- MEGF10: MEGF10-related myopathy (OMIM:614399); congenital myopathy 10B (OMIM:620249)
- CD28: immunodeficiency 123 with HPV-related verrucosis (OMIM:620901)
- ZPBP: spermatogenic failure 66 (OMIM:619799)
- NFATC2: joint contractures, osteochondromas, and B-cell lymphoma (OMIM:620232)
- COL13A1: congenital myasthenic syndrome 19 (OMIM:616720)
- PTPRO: nephrotic syndrome, type 6 (OMIM:614196)
- NCF4: granulomatous disease, chronic, autosomal recessive, cytochrome b-positive, type 3 (OMIM:613960)
- UNG: hyper-IgM syndrome type 5 (OMIM:608106)
- ADGRG1: bilateral frontoparietal polymicrogyria (OMIM:606854); complex cortical dysplasia with other brain malformations 14B (OMIM:615752)
- SLC24A4 (solute carrier family 24 member 4): amelogenesis imperfecta hypomaturation type 2A5 (OMIM:615887)
- SPART: Troyer syndrome (OMIM:275900)
- MYO5B (myosin VB): microvillus inclusion disease (OMIM:251850); cholestasis, progressive familial intrahepatic, 10 (OMIM:619868)
- VARS2: combined oxidative phosphorylation defect type 20 (OMIM:615917)
- ZNF335: microcephalic primordial dwarfism due to ZNF335 deficiency (OMIM:615095)
- SLC27A4: ichthyosis prematurity syndrome (OMIM:608649)
- FECH: protoporphyria, erythropoietic, 1 (OMIM:177000)
- DNASE1L3: autosomal systemic lupus erythematosus type 16 (OMIM:614420)
- FOLR1: neurodegenerative syndrome due to cerebral folate transport deficiency (OMIM:613068)
- LRRC56: ciliary dyskinesia, primary, 39 (OMIM:618254)
- CTSK: pycnodysostosis (OMIM:265800)
- ADARB1 (adenosine deaminase RNA specific B1): neurodevelopmental disorder with hypotonia, microcephaly, and seizures (OMIM:618862)
- ACAT1: beta-ketothiolase deficiency (OMIM:203750)
- WARS1: neurodevelopmental disorder with microcephaly and speech delay, with or without brain abnormalities (OMIM:620317)
- CCN6: progressive pseudorheumatoid arthropathy of childhood (OMIM:208230)
- PDSS2: coenzyme Q10 deficiency, primary, 3 (OMIM:614652)
- FSIP2: spermatogenic failure 34 (OMIM:618153)
- SPNS2: hearing loss, autosomal recessive 115 (OMIM:618457)
- PNPLA8: mitochondrial myopathy-lactic acidosis-deafness syndrome (OMIM:251950)
- HYAL2: Muggenthaler-Chowdhury-Chioza syndrome (OMIM:621063)
- SOBP: impaired intellectual development, anterior maxillary protrusion, and strabismus (OMIM:613671)
- LYST: Chediak-Higashi syndrome (OMIM:214500)
- CPLX1 (complexin 1): developmental and epileptic encephalopathy, 63 (OMIM:617976)
- COX20: mitochondrial complex IV deficiency, nuclear type 11 (OMIM:619054)
- MYL9 (myosin light chain 9): megacystis-microcolon-intestinal hypoperistalsis syndrome 4 (OMIM:619365)
- NCF2: granulomatous disease, chronic, autosomal recessive, cytochrome b-positive, type 2 (OMIM:233710)
- CCDC88C: hydrocephalus, nonsyndromic, autosomal recessive 1 (OMIM:236600)
- RNF213: Moyamoya disease 2 (OMIM:607151)
- DEAF1: intellectual disability-epilepsy-extrapyramidal syndrome (OMIM:617171)
- ROM1 (retinal outer segment membrane protein 1): retinitis pigmentosa 7 (OMIM:608133); retinitis pigmentosa (OMIM:268000)
- CRLS1: combined oxidative phosphorylation deficiency 57 (OMIM:620167)
- MTX2: mandibuloacral dysplasia progeroid syndrome (OMIM:619127)
- RIPPLY2: spondylocostal dysostosis 6, autosomal recessive (OMIM:616566)
- EXOSC5: cerebellar ataxia, brain abnormalities, and cardiac conduction defects (OMIM:619576)
- EPS8: autosomal recessive nonsyndromic hearing loss 102 (OMIM:615974)
- MCOLN1: mucolipidosis type IV (OMIM:252650)
- PEX26: peroxisome biogenesis disorder 7B (OMIM:614873); peroxisome biogenesis disorder 7A (Zellweger) (OMIM:614872)
- MYPN: MYPN-related myopathy (OMIM:617336)
- POC1B: cone-rod dystrophy 20 (OMIM:615973)
- RAB23: RAB23-related Carpenter syndrome (OMIM:201000)
- C19orf12: hereditary spastic paraplegia 43 (OMIM:615043); neurodegeneration with brain iron accumulation 4 (OMIM:614298)
- ZNF341 (zinc finger protein 341): hyper-IgE recurrent infection syndrome 3, autosomal recessive (OMIM:618282)
- DOCK3: neurodevelopmental disorder with impaired intellectual development, hypotonia, and ataxia (OMIM:618292)
- CAMSAP1: cortical dysplasia, complex, with other brain malformations 12 (OMIM:620316)
- PLXND1: congenital heart defects, multiple types, 9 (OMIM:620294)
- LHB: hypogonadotropic hypogonadism 23 with or without anosmia (OMIM:228300)
- ZNF513: retinitis pigmentosa 58 (OMIM:613617)
- TYRP1: oculocutaneous albinism type 3 (OMIM:203290)
- ST14: autosomal recessive congenital ichthyosis 11 (OMIM:602400)
- IRF9: immunodeficiency 65, susceptibility to viral infections (OMIM:618648)
- RORC: autosomal recessive mendelian susceptibility to mycobacterial diseases due to complete RORgamma receptor deficiency (OMIM:616622)
- COG4: COG4-congenital disorder of glycosylation (OMIM:613489)
- KLKB1: inherited prekallikrein deficiency (OMIM:612423)
- DNAJB4 (DnaJ heat shock protein family (Hsp40) member B4): congenital myopathy 21 with early respiratory failure (OMIM:620326)
- LTC4S: Leukotriene C4 Synthase Deficiency (OMIM:614037)
- CLDN16: renal hypomagnesemia 3 (OMIM:248250, 20/20)
- LACC1: juvenile arthritis due to defect in LACC1 (OMIM:618795)
- TMX2: neurodevelopmental disorder with microcephaly, cortical malformations, and spasticity (OMIM:618730)
- F2: congenital prothrombin deficiency (OMIM:613679)
- CAD (carbamoyl-phosphate synthetase 2, aspartate transcarbamylase, and dihydroorotase): developmental and epileptic encephalopathy, 50 (OMIM:616457)
- GGN: spermatogenic failure 69 (OMIM:619826)
- GCSH: multiple mitochondrial dysfunctions syndrome 7 (OMIM:620423)
- PET117: mitochondrial complex IV deficiency, nuclear type 19 (OMIM:619063)
- GBE1: adult polyglucosan body disease (OMIM:263570); glycogen storage disease due to glycogen branching enzyme deficiency (OMIM:232500)
- ALDH7A1: pyridoxine-dependent epilepsy caused by ALDH7A1 mutant (OMIM:266100)
- LFNG: spondylocostal dysostosis 3, autosomal recessive (OMIM:609813)
- EPHB2: bleeding disorder, platelet-type, 22 (OMIM:618462)
- TTN: early-onset myopathy with fatal cardiomyopathy (OMIM:611705); autosomal recessive limb-girdle muscular dystrophy type 2J (OMIM:608807)
- MCM8 (minichromosome maintenance 8 homologous recombination repair factor): premature ovarian failure 10 (OMIM:612885)
- CFAP61 (cilia and flagella associated protein 61): spermatogenic failure 84 (OMIM:620409)
- RSPH4A: primary ciliary dyskinesia 11 (OMIM:612649)
- MRPL12: combined oxidative phosphorylation deficiency 45 (OMIM:618951)
- MCPH1: microcephaly 1, primary, autosomal recessive (OMIM:251200)
- DOK7 (docking protein 7): fetal akinesia deformation sequence 3 (OMIM:618389); congenital myasthenic syndrome 10 (OMIM:254300)
- GRIA1: intellectual developmental disorder, autosomal recessive 76 (OMIM:619931)
- NDUFAF6: mitochondrial complex I deficiency, nuclear type 17 (OMIM:618239); Fanconi renotubular syndrome 5 (OMIM:618913)
- CA8: cerebellar ataxia, intellectual disability, and dysequilibrium syndrome 3 (OMIM:613227)
- SLC12A2: Kilquist syndrome (OMIM:619080)
- FBXL3: intellectual disability, short stature, facial anomalies, and joint dislocations (OMIM:606220)
- CEP104: autosomal recessive intellectual developmental disorder 77 (OMIM:619988); Joubert syndrome 25 (OMIM:616781)
- NME8 (NME/NM23 family member 8): primary ciliary dyskinesia 6 (OMIM:610852)
- GJB2: autosomal recessive nonsyndromic hearing loss 1A (OMIM:220290)
- MCM5: Meier-Gorlin syndrome 8 (OMIM:617564)
- POLR3A (RNA polymerase III subunit A): Wiedemann-Rautenstrauch syndrome (OMIM:264090); leukodystrophy, hypomyelinating, 7, with or without oligodontia and/or hypogonadotropic hypogonadism (OMIM:607694)
- RYR3: congenital myopathy 20 (OMIM:620310)
- TBX4: autosomal recessive amelia (OMIM:601360)
- CCDC40: primary ciliary dyskinesia 15 (OMIM:613808)
- SBF2: Charcot-Marie-Tooth disease type 4B2 (OMIM:604563)
- PROP1: pituitary hormone deficiency, combined, 2 (OMIM:262600)
- LOXHD1: autosomal recessive nonsyndromic hearing loss 77 (OMIM:613079)
- CFAP58: spermatogenic failure 49 (OMIM:619144)
- NT5C2 (5'-nucleotidase, cytosolic II): hereditary spastic paraplegia 45 (OMIM:613162)
- COL4A3: Alport syndrome 3b, autosomal recessive (OMIM:620536)
- WDR11: hypogonadotropic hypogonadism 7 with or without anosmia (OMIM:146110); intellectual developmental disorder, autosomal recessive 78 (OMIM:620237)
- MPIG6B: thrombocytopenia, anemia, and myelofibrosis (OMIM:617441)
- HPCA: torsion dystonia 2 (OMIM:224500)
- SGO1: chronic atrial and intestinal dysrhythmia (OMIM:616201)
- DYNC2H1: asphyxiating thoracic dystrophy 3 (OMIM:613091)
- ADAM17: inflammatory skin and bowel disease, neonatal, 1 (OMIM:614328)
- GPSM2: Chudley-McCullough syndrome (OMIM:604213)
- DGUOK: portal hypertension, noncirrhotic (OMIM:617068); autosomal recessive progressive external ophthalmoplegia with mitochondrial DNA deletions 4 (OMIM:617070); mitochondrial DNA depletion syndrome 3 (hepatocerebral type) (OMIM:251880)
- CSF2RB: surfactant metabolism dysfunction, pulmonary, 5 (OMIM:614370)
- LYRM4: combined oxidative phosphorylation deficiency 19 (OMIM:615595)
- LZTFL1 (leucine zipper transcription factor like 1): Bardet-Biedl syndrome 17 (OMIM:615994)
- ARSG (arylsulfatase G): Usher syndrome, type 4 (OMIM:618144)
- CBS: classic homocystinuria (OMIM:236200)
- REEP2: spastic paraplegia 72b, autosomal recessive (OMIM:620606, 20/20); hereditary spastic paraplegia 72 (OMIM:615625)
- P3H1: osteogenesis imperfecta type 8 (OMIM:610915)
- UFC1: neurodevelopmental disorder with spasticity and poor growth (OMIM:618076)
- LIFR: Stüve-Wiedemann syndrome 1 (OMIM:601559)
- INVS: nephronophthisis 2 (OMIM:602088)
- MOS: oocyte/zygote/embryo maturation arrest 20 (OMIM:620383)
- DHPS: neurodevelopmental disorder with seizures and speech and walking impairment (OMIM:618480)
- HSD17B3: 46,XY disorder of sex development due to 17-beta-hydroxysteroid dehydrogenase 3 deficiency (OMIM:264300)
- INTS1 (integrator complex subunit 1): neurodevelopmental disorder with cataracts, poor growth, and dysmorphic facies (OMIM:618571)
- CEBPE: immunodeficiency 108 (OMIM:260570); specific granule deficiency 1 (OMIM:245480)
- PROC: thrombophilia due to protein C deficiency, autosomal recessive (OMIM:612304)
- ELMOD3: autosomal recessive nonsyndromic hearing loss 88 (OMIM:615429)
- RNU7-1: Aicardi-Goutieres syndrome 9 (OMIM:619487)
- GLUL: congenital brain dysgenesis due to glutamine synthetase deficiency (OMIM:610015)
- VPS13D: autosomal recessive cerebellar ataxia-saccadic intrusion syndrome (OMIM:607317)
- TRIT1: combined oxidative phosphorylation deficiency 35 (OMIM:617873)
- COL4A2: autosomal recessive brain small vessel disease 2B (OMIM:621414)
- SLC4A1: renal tubular acidosis, distal, 4, with hemolytic anemia (OMIM:611590)
- WDR62 (WD repeat domain 62): microcephaly 2, primary, autosomal recessive, with or without cortical malformations (OMIM:604317)
- MTO1: mitochondrial hypertrophic cardiomyopathy with lactic acidosis due to MTO1 deficiency (OMIM:614702)
- CDCA7: immunodeficiency-centromeric instability-facial anomalies syndrome 3 (OMIM:616910)
- HADH: hyperinsulinemic hypoglycemia, familial, 4 (OMIM:609975); 3-hydroxyacyl-CoA dehydrogenase deficiency (OMIM:231530)
- GRHPR: primary hyperoxaluria type 2 (OMIM:260000)
- ATP1A2: fetal akinesia, respiratory insufficiency, microcephaly, polymicrogyria, and dysmorphic facies (OMIM:619602)
- LAMA3 (laminin subunit alpha 3): laryngo-onycho-cutaneous syndrome (OMIM:245660); junctional epidermolysis bullosa Herlitz type (OMIM:226700); epidermolysis bullosa, junctional 2B, severe (OMIM:619784); 1 more
- SEMA3A: hypogonadotropic hypogonadism 7 with or without anosmia (OMIM:146110)
- MAPKAPK5: neurocardiofaciodigital syndrome (OMIM:619869)
- TRAPPC2L: encephalopathy, progressive, early-onset, with episodic rhabdomyolysis (OMIM:618331)
- SAMHD1: Aicardi-Goutieres syndrome 5 (OMIM:612952)
- DHCR7: Smith-Lemli-Opitz syndrome (OMIM:270400)
- OSGEP: Galloway-Mowat syndrome 3 (OMIM:617729)
- ATP5F1E: mitochondrial complex V (ATP synthase) deficiency, nuclear type 3 (OMIM:614053)
- GEMIN4 (gem nuclear organelle associated protein 4): neurodevelopmental disorder with microcephaly, cataracts, and renal abnormalities (OMIM:617913)
- KLHL40: nemaline myopathy 8 (OMIM:615348)
- FANCM: spermatogenic failure 28 (OMIM:618086); primary ovarian insufficiency 15 (OMIM:618096)
- WFDC2: bronchiectasis and nasal polyposis (OMIM:620984)
- DNAI1: primary ciliary dyskinesia 1 (OMIM:244400)
- MUTYH: familial adenomatous polyposis 2 (OMIM:608456)
- GH1: isolated growth hormone deficiency type IB (OMIM:612781); isolated growth hormone deficiency type IA (OMIM:262400); short stature due to growth hormone qualitative anomaly (OMIM:262650)
- PRDM8: early-onset Lafora body disease (OMIM:616640)
- LIM2: cataract 19 multiple types (OMIM:615277)
- HELLS: immunodeficiency-centromeric instability-facial anomalies syndrome 4 (OMIM:616911)
- CATIP: spermatogenic failure 54 (OMIM:619379)
- PHKG2: glycogen storage disease IXc (OMIM:613027)
- SERPING1: hereditary angioedema with C1Inh deficiency (OMIM:106100)
- SGCG: autosomal recessive limb-girdle muscular dystrophy type 2C (OMIM:253700)
- SZT2 (SZT2 subunit of KICSTOR complex): developmental and epileptic encephalopathy, 18 (OMIM:615476)
- C1QA: C1Q deficiency (OMIM:613652)
- AP4E1: hereditary spastic paraplegia 51 (OMIM:613744)
- ANO10: autosomal recessive spinocerebellar ataxia 10 (OMIM:613728)
- SMOC2: dentin dysplasia type I (OMIM:125400)
- SLC6A5: hyperekplexia 3 (OMIM:614618)
- VDR: vitamin D-dependent rickets, type 2A (OMIM:277440)
- EIF3F: intellectual developmental disorder, autosomal recessive 67 (OMIM:618295)
- KIDINS220: ventriculomegaly and arthrogryposis (OMIM:619501)
- FA2H: hereditary spastic paraplegia 35 (OMIM:612319)
- ASPH: facial dysmorphism-lens dislocation-anterior segment abnormalities-spontaneous filtering blebs syndrome (OMIM:601552)
- GJC2 (gap junction protein gamma 2): leukodystrophy, hypomyelinating, 2 (OMIM:608804); hereditary spastic paraplegia 44 (OMIM:613206)
- IDH3B: retinitis pigmentosa 46 (OMIM:612572)
- TTPA: familial isolated deficiency of vitamin E (OMIM:277460)
- DARS2: Charcot-Marie-tooth disease axonal type 2LL (OMIM:621485); leukoencephalopathy with brain stem and spinal cord involvement-high lactate syndrome (OMIM:611105)
- ALG1: ALG1-congenital disorder of glycosylation (OMIM:608540)
- FMO3: severe primary trimethylaminuria (OMIM:602079)
- TERB2: spermatogenic failure 59 (OMIM:619645)
- GDF9: premature ovarian failure 14 (OMIM:618014)
- DENND5A: developmental and epileptic encephalopathy, 49 (OMIM:617281)
- SNAP29: CEDNIK syndrome (OMIM:609528)
- PLXNA1: Dworschak-Punetha neurodevelopmental syndrome (OMIM:619955)
- NXN (nucleoredoxin): robinow syndrome, autosomal recessive 2 (OMIM:618529)
- SERPINH1: osteogenesis imperfecta type 10 (OMIM:613848)
- JAM3: porencephaly-microcephaly-bilateral congenital cataract syndrome (OMIM:613730)
- VHL: Chuvash polycythemia (OMIM:263400)
- GET3: dilated cardiomyopathy 2H (OMIM:620203)
- COQ6: familial steroid-resistant nephrotic syndrome with sensorineural deafness (OMIM:614650)
- LDHA: glycogen storage disease due to lactate dehydrogenase M-subunit deficiency (OMIM:612933)
- NAA80: auroneurodental syndrome (OMIM:620830)
- CYB5R3: methemoglobinemia due to deficiency of methemoglobin reductase (OMIM:250800)
- CARTPT: inherited obesity (OMIM:601665)
- COL11A1: fibrochondrogenesis 1 (OMIM:228520)
- RELN: Norman-Roberts syndrome (OMIM:257320)
- SPTSSA: spastic paraplegia 90B, autosomal recessive (OMIM:620417)
- VWA3B: spinocerebellar ataxia, autosomal recessive 22 (OMIM:616948)
- GGT1: gamma-glutamyl transpeptidase deficiency (OMIM:231950)
- CHRNA1 (cholinergic receptor nicotinic alpha 1 subunit): myasthenic syndrome, congenital, 1B, fast-channel (OMIM:608930); lethal multiple pterygium syndrome (OMIM:253290)
- ACACA: acetyl-coa carboxylase deficiency (OMIM:613933)
- VAC14 (VAC14 component of PIKFYVE complex): striatonigral degeneration, childhood-onset (OMIM:617054)
- RBP3: retinitis pigmentosa 66 (OMIM:615233); retinitis pigmentosa (OMIM:268000)
- FBP1: fructose-1,6-bisphosphatase deficiency (OMIM:229700)
- TYK2: immunodeficiency 35 (OMIM:611521)
- MITF: coloboma, osteopetrosis, microphthalmia, macrocephaly, albinism, and deafness (OMIM:617306)
- CMPK2: Idiopathic Basal Ganglia Calcification 10 (OMIM:621018)
- TSHR: hypothyroidism due to TSH receptor mutations (OMIM:275200)
- BCL10: immunodeficiency 37 (OMIM:616098)
- COLGALT1: brain small vessel disease 3 (OMIM:618360)
- PRMT7: short stature-brachydactyly-obesity-global developmental delay syndrome (OMIM:617157)
- COA3: mitochondrial complex IV deficiency, nuclear type 14 (OMIM:619058)
- PLEKHG5: neuronopathy, distal hereditary motor, autosomal recessive 4 (OMIM:611067); Charcot-Marie-Tooth disease recessive intermediate C (OMIM:615376)
- CLCN3: neurodevelopmental disorder with seizures and brain abnormalities (OMIM:619517)
- TMC8: epidermodysplasia verruciformis, susceptibility to, 2 (OMIM:618231)
- PLD1: cardiac valvular defect, developmental (OMIM:212093)
- LCP2: immunodeficiency 81 (OMIM:619374)
- CHST11: osteochondrodysplasia, brachydactyly, and overlapping malformed digits (OMIM:618167)
- NDUFB10: mitochondrial complex 1 deficiency, nuclear type 35 (OMIM:619003)
- DLL3: spondylocostal dysostosis 1, autosomal recessive (OMIM:277300)
- TSPYL1: sudden infant death-dysgenesis of the testes syndrome (OMIM:608800)
- IRAK4: immunodeficiency 67 (OMIM:607676)
- GP1BB: Bernard-Soulier syndrome (OMIM:231200)
- LPL: familial lipoprotein lipase deficiency (OMIM:238600)
- DOCK7: developmental and epileptic encephalopathy, 23 (OMIM:615859)
